Gene set: Sodium:dicarboxylate symporter, conserved site
Species: Homo sapiens
Database: Harmonizome dataset InterPro Predicted Protein Domain Annotations
Link: https://www.ebi.ac.uk/interpro/entry/IPR018107
Set type: protein domain
Association: protein-protein domain associations by sequence similarity to domain signatures
Measurement: association by computational motif search

Genes (7):
- SLC1A1 (solute carrier family 1 member 1)
- SLC1A2 (solute carrier family 1 member 2)
- SLC1A3 (solute carrier family 1 member 3)
- SLC1A4 (solute carrier family 1 member 4)
- SLC1A5 (solute carrier family 1 member 5)
- SLC1A6 (solute carrier family 1 member 6)
- SLC1A7 (solute carrier family 1 member 7)
